# Tfap4 (transcription factor AP4)

Organism: Mus musculus
Source: TransmiR v3, ChIP-seq

Level 1: binding at a predicted promoter (91):
mmu-mir-339, mmu-mir-6974, mmu-mir-7001, mmu-mir-7673, mmu-mir-12196, mmu-mir-12197, mmu-mir-3074-2, mmu-mir-6928, mmu-mir-26b, mmu-mir-6902, mmu-mir-3083b, mmu-mir-12188, mmu-mir-3970, mmu-mir-7b, mmu-mir-12187, mmu-mir-23a, mmu-mir-7087, mmu-mir-7088, mmu-mir-6939, mmu-mir-12192, mmu-mir-5615-1, mmu-mir-6937, mmu-mir-1970b, mmu-mir-2861, mmu-mir-7653,
mmu-mir-5627, mmu-mir-6347, mmu-mir-7039, mmu-mir-8095, mmu-mir-762, mmu-mir-1942, mmu-mir-6911, mmu-mir-30e, mmu-mir-1970c, mmu-mir-7682, mmu-mir-1945, mmu-mir-219a-1, mmu-mir-12186, mmu-mir-7048, mmu-mir-12201, mmu-mir-7658, mmu-mir-709, mmu-mir-7055, mmu-mir-12206, mmu-mir-7118, mmu-mir-3086, mmu-mir-24-2, mmu-mir-1894, mmu-mir-7227, mmu-mir-219b,
mmu-mir-5106, mmu-mir-6392, mmu-mir-7045, mmu-mir-23b, mmu-mir-103-1, mmu-mir-24-1, mmu-mir-101c, mmu-mir-128-1, mmu-mir-6988, mmu-mir-7664, mmu-mir-30c-1, mmu-mir-7012, mmu-mir-1946b, mmu-mir-7027, mmu-mir-12191, mmu-mir-6987, mmu-mir-138-2, mmu-mir-7688, mmu-mir-7237, mmu-mir-497a, mmu-mir-195a, mmu-mir-5103, mmu-mir-1668, mmu-mir-5104b, mmu-mir-12181,
mmu-mir-3960, mmu-mir-6917, mmu-mir-1956, mmu-mir-7671, mmu-mir-6236, mmu-mir-27b, mmu-mir-7655, mmu-mir-6977, mmu-mir-27a, mmu-mir-6345, mmu-mir-1893, mmu-mir-760, mmu-mir-484, mmu-mir-7656, mmu-mir-12180, mmu-mir-5620

Level 2: binding at a promoter supported by high-throughput data (172):
mmu-let-7a-1, mmu-let-7d, mmu-let-7f-1, mmu-mir-101b, mmu-mir-1192, mmu-mir-1199, mmu-mir-1249, mmu-mir-1306, mmu-mir-148a, mmu-mir-151, mmu-mir-153, mmu-mir-15a, mmu-mir-16-1, mmu-mir-182, mmu-mir-183, mmu-mir-1839, mmu-mir-1843a, mmu-mir-186, mmu-mir-1892, mmu-mir-1929, mmu-mir-1930, mmu-mir-1938, mmu-mir-1947, mmu-mir-1958, mmu-mir-1967,
mmu-mir-1981, mmu-mir-207, mmu-mir-210, mmu-mir-21a, mmu-mir-22, mmu-mir-3060, mmu-mir-3062, mmu-mir-3064, mmu-mir-3076, mmu-mir-3084-1, mmu-mir-3084-2, mmu-mir-3088, mmu-mir-3092, mmu-mir-3094, mmu-mir-3097, mmu-mir-30d, mmu-mir-3101, mmu-mir-3112, mmu-mir-320, mmu-mir-33, mmu-mir-340, mmu-mir-3473a, mmu-mir-3473d, mmu-mir-3473e, mmu-mir-3535,
mmu-mir-3569, mmu-mir-3618, mmu-mir-466q, mmu-mir-491, mmu-mir-5122, mmu-mir-5123, mmu-mir-5125, mmu-mir-5128, mmu-mir-5131, mmu-mir-5133, mmu-mir-5134, mmu-mir-5616, mmu-mir-5618, mmu-mir-5619, mmu-mir-5621, mmu-mir-5623, mmu-mir-5624, mmu-mir-6371, mmu-mir-6374, mmu-mir-6403, mmu-mir-6407, mmu-mir-6418, mmu-mir-6769b, mmu-mir-678, mmu-mir-6897,
mmu-mir-6898, mmu-mir-6900, mmu-mir-6905, mmu-mir-6907, mmu-mir-6908, mmu-mir-6912, mmu-mir-6913, mmu-mir-6916, mmu-mir-692-1, mmu-mir-6920, mmu-mir-6930, mmu-mir-6931, mmu-mir-6933, mmu-mir-6951, mmu-mir-6952, mmu-mir-6955, mmu-mir-6956, mmu-mir-6958, mmu-mir-6959, mmu-mir-6961, mmu-mir-6962, mmu-mir-6965, mmu-mir-6966, mmu-mir-6967-1, mmu-mir-6967-2,
mmu-mir-6968, mmu-mir-697, mmu-mir-6970, mmu-mir-6971, mmu-mir-6979, mmu-mir-6984, mmu-mir-6986, mmu-mir-6990, mmu-mir-6994, mmu-mir-6999, mmu-mir-700, mmu-mir-7008, mmu-mir-7009, mmu-mir-7015, mmu-mir-7016, mmu-mir-7019, mmu-mir-7020, mmu-mir-7021, mmu-mir-7024, mmu-mir-7026, mmu-mir-7028, mmu-mir-7031, mmu-mir-7036b, mmu-mir-704, mmu-mir-7042,
mmu-mir-7052, mmu-mir-7053, mmu-mir-7054, mmu-mir-7058, mmu-mir-7059, mmu-mir-706, mmu-mir-7061, mmu-mir-7065, mmu-mir-7068, mmu-mir-7070, mmu-mir-7071, mmu-mir-7075, mmu-mir-7077, mmu-mir-7078, mmu-mir-7090, mmu-mir-7092, mmu-mir-7115, mmu-mir-7116, mmu-mir-719, mmu-mir-7225, mmu-mir-744, mmu-mir-761, mmu-mir-7647, mmu-mir-7651, mmu-mir-7661,
mmu-mir-7665, mmu-mir-7667, mmu-mir-7669, mmu-mir-7674, mmu-mir-7675, mmu-mir-7677, mmu-mir-7683, mmu-mir-7a-1, mmu-mir-8092, mmu-mir-8093, mmu-mir-8097, mmu-mir-8102, mmu-mir-8104, mmu-mir-8106, mmu-mir-8107, mmu-mir-8108, mmu-mir-8112, mmu-mir-8114, mmu-mir-8118, mmu-mir-874, mmu-mir-877, mmu-mir-96
